ZIC4 (Homo sapiens): relations recorded in curated interaction databases

ZIC4 interacts with CCDC93 (IntAct/BioGRID) [PMID 26496610]; RIGI (BioGRID) [PMID 32513696]; TP53BP1 (IntAct) [PMID 29656893]; ZNF598 (IntAct) [PMID 16169070].